Set: PMC7967861-Supplementary Data3.xlsx-Table SII-Table SII MAF File Summarising The Coding Substitutions And Indels Present In The 14 Pancreatic Neuroendocrine Tumors After Filtering Conditions MAF
Species: Homo sapiens
Database: Enrichr library Rummagene transcription factors
Study: PMC7967861
Set type: gene sets mined from supplementary tables of open-access papers
Resource: https://rummagene.com/

Genes (58):
- ATRX (ATRX chromatin remodeler)
- FGFR3 (fibroblast growth factor receptor 3)
- NOTCH1 (notch receptor 1)
- TEC (tec protein tyrosine kinase)
- BIRC8 (baculoviral IAP repeat containing 8)
- APH1B (aph-1B gamma-secretase subunit)
- XIAP (X-linked inhibitor of apoptosis)
- MAPK12 (mitogen-activated protein kinase 12)
- DDR2 (discoidin domain receptor tyrosine kinase 2)
- NRG1 (neuregulin 1)
- RAD50 (RAD50 double strand break repair protein)
- ITGAV (integrin subunit alpha V)
- MEN1 (menin 1)
- PRKCD (protein kinase C delta)
- DNMT3A (DNA methyltransferase 3 alpha)
- JAK3 (Janus kinase 3)
- ROS1 (ROS proto-oncogene 1, receptor tyrosine kinase)
- UGT1A7 (UDP glucuronosyltransferase family 1 member A7)
- SPG7 (SPG7 matrix AAA peptidase subunit, paraplegin)
- ADAMTS5 (ADAM metallopeptidase with thrombospondin type 1 motif 5)
- TP53 (tumor protein p53)
- FANCM (FA complementation group M)
- MYO18A (myosin XVIIIA)
- UGT1A10 (UDP glucuronosyltransferase family 1 member A10)
- ARVCF (ARVCF delta catenin family member)
- ATIC (5-aminoimidazole-4-carboxamide ribonucleotide formyltransferase/IMP cyclohydrolase)
- RYR1 (ryanodine receptor 1)
- PTEN (phosphatase and tensin homolog)
- UGT1A8 (UDP glucuronosyltransferase family 1 member A8)
- TUBA3D (tubulin alpha 3d)
- LDLR (low density lipoprotein receptor)
- SNAPC5 (small nuclear RNA activating complex polypeptide 5)
- HTR7 (5-hydroxytryptamine receptor 7)
- FGFR2 (fibroblast growth factor receptor 2)
- PALB2 (partner and localizer of BRCA2)
- ITGAL (integrin subunit alpha L)
- SLC22A16 (solute carrier family 22 member 16)
- EPHA2 (EPH receptor A2)
- PIK3R3 (phosphoinositide-3-kinase regulatory subunit 3)
- TXNRD2 (thioredoxin reductase 2)
- TUBA3C (tubulin alpha 3c)
- PDK2 (pyruvate dehydrogenase kinase 2)
- CAD (carbamoyl-phosphate synthetase 2, aspartate transcarbamylase, and dihydroorotase)
- HTR1B (5-hydroxytryptamine receptor 1B)
- ADRA2B (adrenoceptor alpha 2B)
- SLC25A4 (solute carrier family 25 member 4)
- VHL (von Hippel-Lindau tumor suppressor)
- ITGB1 (integrin subunit beta 1)
- STRN (striatin)
- DPYD (dihydropyrimidine dehydrogenase)
- BIRC6 (baculoviral IAP repeat containing 6)
- ERBB4 (erb-b2 receptor tyrosine kinase 4)
- UGT1A9 (UDP glucuronosyltransferase family 1 member A9)
- PIK3CD (phosphatidylinositol-4,5-bisphosphate 3-kinase catalytic subunit delta)
- MLH1 (mutL homolog 1)
- TUBD1 (tubulin delta 1)
- MMP1 (matrix metallopeptidase 1)
- PSEN2 (presenilin 2)
